age related macular degeneration
Homo sapiens, Harmonizome dataset GWASdb SNP-Disease Associations

A degeneration of macula and posterior pole that is characterized by a loss of vision in the center of the visual field (the macula) resulting from damage to the retina and resulting in blurring of the sharp central vision. (Human Disease Ontology, DOID_10871)

Link: http://jjwanglab.org/gwasdb/gwasdb2/gwasdb2/go_trait/DOID:10871
Set type: disease
Association: gene-disease associations by manual GWAS curation
Measurement: genetic association by data aggregation from genome-wide association and other genetic association studies

Genes (208):
CFH, ARMS2, SKIC2, CFHR4, HTRA1, C3, CFB, KCNT2, CFHR1, PLEKHA1, C2, APOC1, CFHR5, CETP, SYN3, F13B, ASPM, ZBTB41, COL8A1, CFHR3, SLC16A8, NOTCH4, TGFBR1, CFHR2, CRB1,
MCUB, RAD51B, NELFE, BTBD16, TNXB, ADAMTS9-AS2, WHR1, REST, COL10A1, B3GLCT, EGFL8, RNF5, AGPAT1, PLA2G12A, TOMM40, ABCA1, GPR152, MAP2, ADD3, NECTIN2, RREB1, TNFRSF10A, LOC284395, SCN4A, EHMT2,
LY6G6F, PTGES3, CNKSR2, FBXO15, SNTG1, ANKRD45, TYR, BTBD2, SNHG32, DAZAP1, YY1AP1, ADCYAP1R1, EPB41L4A, CAP2, CAPN7, OBSCN, SET, MSN, METTL16, RIMS3, FRAT2, ELP2, NFIB, FILIP1L, OSBPL6,
CLIC5, SKA1, DOK5, GLI3, PRKAG3, SNORD48, CTNNA2, TOMM34, GJA8, SLC27A2, FSTL5, ARL15, MYO16, MTA1, INHBC, SLC9C2, SCGB2A2, APBB1IP, SLC24A5, KLHL20, AIP, VAV2, CHCT1, DARS2, MAP3K19,
NAPEPLD, SAPCD1, ROBO1, NAA30, ADAMTS17, CNTNAP4, NDST3, ADCY2, UNC13C, ABCA4, MSH5, TRMT13, LIPC, ANTXR1, DCC, SLC35A3, TNS1, ANKRD16, PLCB1, DAOA-AS1, RNF125, CLUL1, AIF1, IGFBP7, GRID2,
KLF12, YOD1, LY6G5C, AGL, RRP1, FSIP1, NKAIN3, KIF21B, TNFRSF10A-DT, PADI1, MAP2K1, POLR2B, TNFRSF13B, NALF1, FAM177B, GART, RMDN2, CSMD1, OR1Q1, AKAP12, ABL1, SLC14A2, PRKN, NCAM2, AOAH,
ATP6V0A4, PAK5, PFKFB2, DXO, DIS3L, TEX9, AKAP13, TCF7, OPCML, GFOD1, MCC, TNIP2, WDPCP, KIAA1549L, ACP3, LARGE1, LAMP5, PADI4, ITPR1, SLC6A5, PROM1, ZW10, PTPRN2, MBTPS1, RYBP,
GRAMD2B, TSPEAR, ETV6, USP28, ADAM12, TANC1, NXN, PTPRT, VIT, LRRK1, KCNIP1, SPOCK1, TNR, FAM193A, DCDC2, ANKRD12, ETV1, PRELID2, CACNA2D1, TACC2, ITGAE, PAPPA2, LOC100288798, ATXN1, ARL6IP5,
ZNF516, RIN3, SV2C, FAM171A1, KDM4B, AGPAT2, KCNJ6, FER1L6-AS1
